Gene set: brucellosis
Species: Homo sapiens
Database: Harmonizome dataset GeneRIF Biological Term Annotations
Description: A primary bacterial infectious disease that is caused by the bacteria of the genus Brucella, when humans come in contact with contaminated animals or animal products or ingestion of infected food products. The disease has_symptom fever, has_symptom sweat, has_symptom headache, has_symptom back pain, has_symptom physical weakness, has_symptom joint pain and has_symptom fatigue. (Human Disease Ontology, DOID_11077)
Set type: biological term
Association: gene-biological term associations from literature-supported statements describing functions of genes
Measurement: association by literature curation

Genes (28):
- CAT (catalase)
- CCR5 (C-C motif chemokine receptor 5)
- CD86 (CD86 molecule)
- CSF2 (colony stimulating factor 2)
- CTLA4 (cytotoxic T-lymphocyte associated protein 4)
- CXCL8 (C-X-C motif chemokine ligand 8)
- FCGR2A (Fc gamma receptor IIa)
- IFNG (interferon gamma)
- IL10 (interleukin 10)
- IL12B (interleukin 12B)
- IL15 (interleukin 15)
- IL17A (interleukin 17A)
- IL18 (interleukin 18)
- IL1RN (interleukin 1 receptor antagonist)
- IL4 (interleukin 4)
- IL6 (interleukin 6)
- MBL2 (mannose binding lectin 2)
- MPO (myeloperoxidase)
- PSMB8 (proteasome 20S subunit beta 8)
- PSMB9 (proteasome 20S subunit beta 9)
- PTPN22 (protein tyrosine phosphatase non-receptor type 22)
- SELL (selectin L)
- SLC11A1 (solute carrier family 11 member 1)
- TAP1 (transporter 1, ATP binding cassette subfamily B member)
- TAP2 (transporter 2, ATP binding cassette subfamily B member)
- TGFB1 (transforming growth factor beta 1)
- TLR4 (toll like receptor 4)
- TNF (tumor necrosis factor)
